# Gastric_juice

Organism: Homo sapiens
Source: Enrichr library Jensen TISSUES
Set type: genes or proteins expressed in a tissue or cell type
Resource: http://tissues.jensenlab.org/

Genes (30):
- PGA4 (pepsinogen A4)
- CEACAM5 (CEA cell adhesion molecule 5)
- TCN2 (transcobalamin 2)
- PRDM16-DT (PRDM16 divergent transcript)
- S100A8 (S100 calcium binding protein A8)
- KRT40 (keratin 40)
- BICDL3P (BICD family like 3, pseudogene)
- PGC (progastricsin)
- 61E3
- ALB (albumin)
- INS (insulin)
- MLN (motilin)
- HRH2 (histamine receptor H2)
- TCN1 (transcobalamin 1)
- XK (X-linked Kx blood group antigen, Kell and VPS13A binding protein)
- C9J9V8
- ATP12A (ATPase H+/K+ transporting non-gastric alpha2 subunit)
- CBLIF (cobalamin binding intrinsic factor)
- SST (somatostatin)
- GACAT1 (gastric cancer associated transcript 1)
- CBL (Cbl proto-oncogene)
- CD79A (CD79a molecule)
- ATP4A (ATPase H+/K+ transporting subunit alpha)
- LOC728888
- CYTOR (cytoskeleton regulator RNA)
- SCT (secretin)
- GAST (gastrin)
- TFF2 (trefoil factor 2)
- PGA3 (pepsinogen A3)
- NPIPA1 (nuclear pore complex interacting protein family member A1)
